# Carcinoma In Situ Of Endometrium

Organism: Homo sapiens
Source: Harmonizome dataset DisGeNET Gene-Disease Associations
Set type: disease
Association: gene-disease associations curated from genetic association studies
Measurement: genetic association by data aggregation from genome-wide association and other genetic association studies

Genes (18):
- CTNNB1 (catenin beta 1)
- MAX (MYC associated transcriptional regulator X)
- POLE (DNA polymerase epsilon, catalytic subunit)
- MSH6 (mutS homolog 6)
- MLH1 (mutL homolog 1)
- ATR (ATR checkpoint kinase)
- FBXW7 (F-box and WD repeat domain containing 7)
- PIK3R2 (phosphoinositide-3-kinase regulatory subunit 2)
- PMS2 (PMS1 homolog 2, mismatch repair system component)
- PMS1 (PMS1 homolog 1, mismatch repair system component)
- SPOP (speckle type BTB/POZ protein)
- FGFR2 (fibroblast growth factor receptor 2)
- AXIN1 (axin 1)
- MSH2 (mutS homolog 2)
- PTEN (phosphatase and tensin homolog)
- RAD21 (RAD21 cohesin complex component)
- EGFR (epidermal growth factor receptor)
- CUX1 (cut like homeobox 1)

Link: https://www.disgenet.org/browser/0/1/0/C0346191
